# agammaglobulinemia 3, autosomal recessive

Organism: Homo sapiens
Source: GenCC gene-disease validity submissions

Genes (1):
- CD79A (CD79a molecule): strong (autosomal recessive, Ambry Genetics); definitive (autosomal recessive, ClinGen) PMID:1729378 PMID:7688784; strong (autosomal recessive, Labcorp Genetics (formerly Invitae)) PMID:10525050 PMID:24481606

Identifier: MONDO:0013288
